Organism: Homo sapiens
Source: Harmonizome dataset GO Biological Process Annotations
Set type: biological process
Association: gene-biological process associations from curated gene annotations
Measurement: association by literature curation

Genes (17):
MFAP2, ZNF385A, MYH9, MEF2C, PTPN11, PTPN6, SRF, TAL1, ZFPM1, CIB1, MPIG6B, CASP9, NBEAL2, CASP3, CLEC1B, VPS33A, GATA1

Gene list: platelet formation
The process in which platelets bud from long processes extended by megakaryocytes. (Gene Ontology, GO_0030220)
Link: http://amigo.geneontology.org/amigo/term/GO:0030220
